GO term: oxidoreductase activity, acting on NAD(P)H
Species: Xenopus tropicalis
Database: Gene Ontology annotations
Description: Catalysis of an oxidation-reduction (redox) reaction in which NADH or NADPH acts as a hydrogen or electron donor and reduces a hydrogen or electron acceptor.
Identifier: GO:0016651
Parent terms: is a oxidoreductase activity
Child terms with annotated genes: NADH dehydrogenase activity (18); NADPH dehydrogenase activity (3); oxidoreductase activity, acting on NAD(P)H, heme protein as acceptor (5); oxidoreductase activity, acting on NAD(P)H, quinone or similar compound as acceptor (21); oxidoreductase activity, acting on NAD(P)H, oxygen as acceptor (13)
Aspect: molecular function
Evidence codes: IBA biological aspect of ancestor; IEA electronic annotation

Genes annotated directly (3):
- aifm3 (AIF family member 3): enables, IBA
- LOC100498581 (apoptosis-inducing factor 3): enables, IBA
- rnls (renalase, FAD-dependent amine oxidase): enables, IEA; IBA

Genes annotated directly: enables, IEA (6):
- ndor1 (NADPH dependent diflavin oxidoreductase 1)
- ndufs1 (NADH:ubiquinone oxidoreductase core subunit S1)
- ndufs2 (NADH:ubiquinone oxidoreductase core subunit S2)
- mt-nd4l
- ndufs8 (NADH:ubiquinone oxidoreductase core subunit S8)
- ndufs3 (NADH:ubiquinone oxidoreductase core subunit S3)

Further genes annotated to more specific terms (34):
fmo5 ND3 ndufs7 nqo1 cryz LOC100489254 kmo aifm2 ndufv2 mt-nd6 nox4 nox5 nox1 mt-nd5 cybb mt-nd2 ndufa10 mt-nd4 mt-nd3 duox2 cyb5r4 duox1 cyb5r3 por cyb5r2
fmo5.2 tp53i3 cyba aifm1 cyb5r1 LOC100489107 ndufv1 rtn4ip1 mt-nd1
